GO term: endolysosomal toll-like receptor signaling pathway
Species: Mus musculus
Database: Gene Ontology annotations
Description: The series of molecular signals initiated by a ligand binding to an endolysosomal pattern recognition receptor (PRR) of the toll-like family. PRRs bind pathogen-associated molecular pattern (PAMPs), structures conserved among microbial species.
Identifier: GO:0140894
Synonyms: endolysosomal pattern recognition receptor signaling pathway
Parent terms: is a cytoplasmic pattern recognition receptor signaling pathway
Child terms with annotated genes: toll-like receptor 3 signaling pathway (20); toll-like receptor 7 signaling pathway (5); toll-like receptor 8 signaling pathway (3); toll-like receptor 9 signaling pathway (12); toll-like receptor 13 signaling pathway (1)
Aspect: biological process
Evidence codes: IMP mutant phenotype

Genes annotated directly (1):
- Washc4 (WASH complex subunit 4): acts upstream of or within, IMP PMID:33749590

Further genes annotated to more specific terms (32):
Irak1 Tnf Myd88 Oas1f Oas1e Ticam1 Tlr3 Rnf170 Tnip2 Irf5 Oas1d Cd86 Tlr9 Oas1c Scimp Rftn1 Src Oas1a Tlr7 Irak4 Nr1h4 Znrf1 Irf1 Epg5 Pik3ap1
Unc93b1 Oas1h Irf2 Havcr2 Tlr8 Traf6 Tlr13
